Organism: Homo sapiens
Source: Enrichr library GeneSigDB
Set type: gene signatures transcribed from tables of published papers
Resource: https://pubmed.ncbi.nlm.nih.gov/22110038/

Genes (98):
AC011479.3 AC087623.1 ADRA2A ARHGAP15 ARHGEF5 ATAD2 BMERB1 C7 CAVIN2 CDH1 CFL2 CHDH CNN1 COL14A1 CR2 CRYAB CYBRD1 DDR2 DMD DTX1 EHD2 FAT4 FBLN1 FBLN5 FHL1
FOXF2 GNG11 H2AC6 H2BC8 HM13 HMGCS1 HSPA1L HSPB6 HSPB8 IGFBP5 IGHG2 IQSEC1 IRAG1 ITGA7 LAMA2 LPAR1 LPXN LRRC61 MFAP4 MMP23B MS4A8 MXRA7 MYH11 NADK2 NEXN
NFASC NFIA NGFR OGN OLFM1 PALMD PAM PARD6B PBX1 PDZRN3 PEX7 PGM5 PHLDB1 PHLDB2 PKIG PLN PODN PPP1R14A PRELP PRICKLE1 PTCH1 PTGIS PTPRM PYGM RAMP2
RGMA RGS5 RHOJ SCARA3 SFRP1 SLIT3 SORBS1 SPARCL1 SPON1 SRPX STX3 SYNPO SYNPO2 TAGLN TCF21 TMEM119 TMEM130 TNFRSF19 TNS1 TOX TSPAN7 VWF ZCCHC24

Gene list: 20015407-TableS1
Study: PMID:20015407
